# POU2F3 (POU class 2 homeobox 3)

Organism: Homo sapiens
Source: ChEA3 tissue library, adipose
Content: genes co-expressed with the factor in samples of this tissue

Co-expressed genes (300):
MIP, SLC35G3, OR7E55P, OR7E21P, CFAP107, PHF5AP1, THRAP3P1, AP000357.4, NEUROD1, STK33P1, RP4-673D20.6, RP11-525E9.1, MKI67P1, KRTAP5-4, RP5-928E24.4, HTATSF1P1, OR7E148P, RP11-179A10.2, CBX1P2, CCNL2P1, RP11-375N9.2, DNAJC19P1, SEC63P2, TBC1D3JP, CH507-42P11.1,
MTRF1LP2, PRAMEF17, BRD7P1, OR4F6, RP11-159K7.1, YBX2P1, HMGN1P30, MDGA2, RP3-455H14.1, UBE2V1P9, RP11-349G13.3, NIFKP4, RP11-109N23.5, PTGES3P3, RPL6P2, SERBP1P5, RP3-347M6.2, TNRC18P3, EEF1A1P31, RP11-603J24.7, MEIOSIN, AC008686.1, RP11-548H18.2, Z69890.1, RP11-451G4.2,
RPL7P10, RP11-567O18.1, TUBBP2, RP11-356C4.6, AC140076.1, ABC13-47656900H15.1, FAM74A4, NOL4, KB-1980E6.2, SLC13A1, IL1RAPL1, ABC7-42418200C9.1, AC009948.7, CENPUP2, CTB-60B18.10, WI2-89927D4.1, RP1-34L19.1, LRRC19, AANAT, RP11-694O4.1, AC005752.10, C10orf67, NLGN3, RPS4XP13, UBTFL11,
AOC1, RP11-423E7.1, RBM22P2, CRB1, EPHX4, FTOP1, RP11-47F1.1, CYP51A1P2, TAGLN2P1, UNC93B3, RP11-680E19.1, SMIM18, AC138517.6, RBMXP4, RPS13P2, PEAK3, OTUD4P1, RP11-72K17.1, RBFOX3, CTD-2017C7.3, EEF1A1P33, GBA3, NRBF2P5, NR6A1, STPG2,
CA14, TAS2R3, RPS7P1, RP11-820K3.2, RP11-571F15.3, AKNAD1, PSMC1P2, RP1-179N16.3, ZNF285, RP11-484L7.1, TPI1P1, NFE2L3P1, USP27X, CTD-2521M24.13, TMEM121B, GJA1P1, AC083899.1, AP004289.2, TNFSF15, TPT1P4, NUCLEOLINP1, FTH1P11, NKX3-1, LPAR3, ADD2,
KCTD9P1, AICDA, DAW1, RP11-101E3.5, TUBBP1, KRT18P5, RP11-234A1.1, RP1-296G17.3, AC074141.3, BIRC7, MKRN9P, OPRK1, HNF4A, TAT, GP1BA, ALG1L1P, BEND2, TTC39C, RP11-15G8.1, RPL7P21, TMEM239, COL19A1, XKR4, MTCO3P11, ATP8A2,
ZNF492, SLC18A1, MARVELD2, LIN52, EEF1A1P25, CTD-2370N5.3, BCORP1, PLD5, WBP2NL, SYCP3, TATDN2P3, DPP6, ATP2C2, HDAC1P2, AC012454.4, AC004076.9, ARHGAP44, TNIP3, LCA5L, BTNL8, SUCLG2P4, SULT1A1, CD3G, MIA2, CACNA1A,
B3GALT1, EFR3B, TPH1, CCNB3P1, MYH7B, CDKL1, LTB4R, SLC25A48, RNASEH2B, CCR4, DLGAP1, FTH1P7, GDAP1L1, SERAC1, FGF8, RP11-44F14.1, PPIL6, BTBD9, RP11-542C16.2, MIR9-1HG, STAG2, PRKCZ, STK31, FAM186B, WIPF3,
AGBL2, LANCL3, MMACHC, PPIAL4G, SLC60A2P1, PABPC1L2A, HMGN2P3, ZNF786, MS4A2, MIX23, SLC26A4, DSTNP1, DYNLT2, CYCSP35, AGAP14P, MYO15A, LRRC37A, PPM1N, KCNJ3, VRK3, GPATCH2, ELAVL3, PSMC1P10, SERPIND1, CFAP157,
GBP1P1, EMX2, CLC, SLX4IP, RPL7P9, DDX11L9, SH3TC2, SCUBE1, DCLRE1C, ZNF333, SLC30A7, ZNF280B, ETFBKMT, PGBD4, SAMD12, CELF5, RP11-38O23.4, B3GAT2, ZNF652, ACVR2B, ZNF546, HSPA1B, PCDHA13, RPGRIP1, TRIM72,
DCUN1D3, GCNT3, RP11-354K4.1, MYO3B, TIMM50, AL031664.1, KCTD4, ARGFXP1, CTD-2062F14.2, ALG14, BCDIN3D, MIR1915HG, DPF3, KCNMB1, CACNA1E, INTS6, C16orf54, WNT3, FGF18, ZSWIM1, EFNA5, PCSK2, RP11-147I3.1, RSRC1, CDKL4,
CIMIP2A, MTHFD2P1, RSKR, ZNF483, ADRB1, TFAP2B, SHISA2, FGF12, C17orf67, SFI1, CNNM2, MAFF, AC091493.1, STRIP2, STXBP4, RP11-43P5.1, BPNT1, PARD6B, RP11-358L22.2, ADNP, CD47, TRIM63, RPL32P3, KCNMB4, SDC3
